Organism: Rattus norvegicus
Source: Rat Genome Database disease ontology annotations
Evidence codes: IAGP association of genotype and phenotype

Genes annotated directly (2):
- Atp7b<hts>: IAGP PMID:11509115
- Atp7b (ATPase copper transporting beta): IAGP PMID:11509115

Disease: renal adenoma
Identifier: DOID:2697
Synonyms: renal cell adenoma
Parent terms: is a kidney benign neoplasm; is a adenoma
